GO term: fatty acid beta-oxidation
Species: Danio rerio
Database: Gene Ontology annotations
Description: A fatty acid oxidation process that results in the complete oxidation of a long-chain fatty acid. Fatty acid beta-oxidation begins with the addition of coenzyme A to a fatty acid, and occurs by successive cycles of reactions during each of which the fatty acid is shortened by a two-carbon fragment removed as acetyl coenzyme A; the cycle continues until only two or three carbons remain (as acetyl-CoA or propionyl-CoA respectively).
Identifier: GO:0006635
Parent terms: is a fatty acid catabolic process; is a fatty acid oxidation
Child terms with annotated genes: fatty acid beta-oxidation using acyl-CoA dehydrogenase (1); fatty acid beta-oxidation using acyl-CoA oxidase (2)
Aspect: biological process
Evidence codes: IBA biological aspect of ancestor; IEA electronic annotation; ISS sequence or structural similarity

Genes annotated directly (4):
- ehhadh (enoyl-CoA hydratase and 3-hydroxyacyl CoA dehydrogenase): involved in, ISS; IBA; IEA
- abcd1 (ATP binding cassette subfamily D member 1): involved in, ISS; IBA
- echs1 (enoyl-CoA hydratase, short chain 1): involved in, IBA; IEA
- cpt2 (carnitine palmitoyltransferase 2): involved in, IBA; IEA

Genes annotated directly: involved in, IEA (8):
cpt1b, acadm, acox3, cpt1ab, cpt1aa, si:ch211-256m1.8, acoxl, acat1

Genes annotated directly: involved in, IBA (6):
- si:dkey-238o13.4 (si:dkey-238o13.4)
- auh (AU RNA binding methylglutaconyl-CoA hydratase)
- decr1 (2,4-dienoyl-CoA reductase 1)
- echdc1 (ethylmalonyl-CoA decarboxylase 1)
- eci1 (enoyl-CoA delta isomerase 1)
- abcd4 (ATP binding cassette subfamily D member 4)
